CACNA2D1-AS1
Homo sapiens, Enrichr library lncHUB lncRNA Co-Expression

Set type: genes whose expression correlates most with the named gene across public RNA-seq samples
Resource: https://amp.pharm.mssm.edu/lnchub/

Genes (100):
- ABL2 (ABL proto-oncogene 2, non-receptor tyrosine kinase)
- ADAM20 (ADAM metallopeptidase domain 20)
- ANKRD61 (ankyrin repeat domain 61)
- ATXN1 (ataxin 1)
- BRAF (B-Raf proto-oncogene, serine/threonine kinase)
- BRWD1 (bromodomain and WD repeat domain containing 1)
- CALU (calumenin)
- CBLB (Cbl proto-oncogene B)
- CD163L1 (CD163 molecule like 1)
- CIBAR1 (CBY1 interacting BAR domain containing 1)
- COL19A1 (collagen type XIX alpha 1 chain)
- DMTF1 (cyclin D binding myb like transcription factor 1)
- DNAH14 (dynein axonemal heavy chain 14)
- ELK4 (ETS transcription factor ELK4)
- FBXL13 (F-box and leucine rich repeat protein 13)
- FBXO24 (F-box protein 24)
- FGF23 (fibroblast growth factor 23)
- FOXR2 (forkhead box R2)
- GABRR1 (gamma-aminobutyric acid type A receptor subunit rho1)
- GAGE1 (G antigen 1)
- GAGE10 (G antigen 10)
- GAGE12B (G antigen 12B)
- GAGE12C (G antigen 12C)
- GAGE12D (G antigen 12D)
- GAGE12E (G antigen 12E)
- GAGE12F (G antigen 12F)
- GAGE12G (G antigen 12G)
- GAGE12J (G antigen 12J)
- GAGE13 (G antigen 13)
- GAGE2A (G antigen 2A)
- GAGE2E (G antigen 2E)
- GCNT7 (glucosaminyl (N-acetyl) transferase family member 7)
- GDAP2 (ganglioside induced differentiation associated protein 2)
- GLIPR1L1 (GLIPR1 like 1)
- GPR52 (G protein-coupled receptor 52)
- GPR82 (G protein-coupled receptor 82)
- HAPLN1 (hyaluronan and proteoglycan link protein 1)
- HGF (hepatocyte growth factor)
- HOOK3 (hook microtubule tethering protein 3)
- IAPP (islet amyloid polypeptide)
- ITGA10 (integrin subunit alpha 10)
- ITIH6 (inter-alpha-trypsin inhibitor heavy chain family member 6)
- KIAA0825 (KIAA0825)
- LAMB1 (laminin subunit beta 1)
- LOXL3 (lysyl oxidase like 3)
- MBD5 (methyl-CpG binding domain protein 5)
- MC3R (melanocortin 3 receptor)
- MKLN1 (muskelin 1)
- MLH3 (mutL homolog 3)
- MTX3 (metaxin 3)
- NOTCH2NLA (notch 2 N-terminal like A)
- OCLM
- ODAM (odontogenic, ameloblast associated)
- OPN1SW (opsin 1, short wave sensitive)
- P3H1 (prolyl 3-hydroxylase 1)
- PAGE5 (PAGE family member 5)
- PBOV1 (prostate and breast cancer overexpressed 1)
- PCDH18 (protocadherin 18)
- PCOLCE (procollagen C-endopeptidase enhancer)
- PLEKHA8 (pleckstrin homology domain containing A8)
- POU5F2 (POU domain class 5, transcription factor 2)
- QSER1 (glutamine and serine rich 1)
- RALGAPA1 (Ral GTPase activating protein catalytic subunit alpha 1)
- RBM12B (RNA binding motif protein 12B)
- RGS17 (regulator of G protein signaling 17)
- RO60 (Ro60, Y RNA binding protein)
- SCN10A (sodium voltage-gated channel alpha subunit 10)
- SEMA3A (semaphorin 3A)
- SLC20A1 (solute carrier family 20 member 1)
- SLC35B4 (solute carrier family 35 member B4)
- SPDYE5 (speedy/RINGO cell cycle regulator family member E5)
- SSX2 (SSX family member 2)
- SSX2B (SSX family member 2B)
- TACR3 (tachykinin receptor 3)
- TAF1A (TATA-box binding protein associated factor, RNA polymerase I subunit A)
- TAS2R13 (taste 2 receptor member 13)
- TAS2R19 (taste 2 receptor member 19)
- TAS2R20 (taste 2 receptor member 20)
- TAS2R30 (taste 2 receptor member 30)
- TAS2R31 (taste 2 receptor member 31)
- TAS2R46 (taste 2 receptor member 46)
- TAS2R50 (taste 2 receptor member 50)
- TCF24 (transcription factor 24)
- TMEM158 (transmembrane protein 158)
- TRIL (TLR4 interactor with leucine rich repeats)
- TWIST1 (twist family bHLH transcription factor 1)
- UBN2 (ubinuclein 2)
- UGGT2 (UDP-glucose glycoprotein glucosyltransferase 2)
- VIP (vasoactive intestinal peptide)
- VMP1 (vacuole membrane protein 1)
- VPS13B (vacuolar protein sorting 13 homolog B)
- WDR74 (WD repeat domain 74)
- XAGE3 (X antigen family member 3)
- ZBTB37 (zinc finger and BTB domain containing 37)
- ZDHHC21 (zDHHC palmitoyltransferase 21)
- ZFP69 (ZFP69 zinc finger protein)
- ZNF124 (zinc finger protein 124)
- ZNF26 (zinc finger protein 26)
- ZNF460 (zinc finger protein 460)
- ZNF678 (zinc finger protein 678)
